Organism: Homo sapiens
Source: miEAA, miRTarBase mature

microRNAs (31):
hsa-miR-302a-3p, hsa-miR-520d-3p, hsa-miR-302c-3p, hsa-miR-19b-3p, hsa-miR-519a-3p, hsa-miR-520c-3p, hsa-miR-301a-3p, hsa-miR-30e-5p, hsa-miR-30c-5p, hsa-miR-30d-5p, hsa-miR-520b-3p, hsa-miR-454-3p, hsa-miR-302e, hsa-miR-301b-3p, hsa-miR-519b-3p, hsa-miR-373-3p, hsa-miR-30a-5p, hsa-miR-520e-3p, hsa-miR-302b-3p, hsa-miR-3666, hsa-miR-4775, hsa-miR-519c-3p, hsa-miR-130b-3p, hsa-miR-130a-3p, hsa-miR-4295,
hsa-miR-372-3p, hsa-miR-302d-3p, hsa-miR-30b-5p, hsa-miR-578, hsa-miR-520a-3p, hsa-miR-323a-5p

microRNA set: HABP4
